# 7SK snRNP

Organism: Macaca mulatta
Source: Gene Ontology annotations
Aspect: cellular component
Evidence codes: IEA electronic annotation

A ribonucleoprotein complex that contains the 7SK snRNA. The 7SK snRNP plays a central role in RNA polymerase II elongation control by regulating the availability of active P-TEFb.

Genes annotated directly (3):
- MEPCE (methylphosphate capping enzyme): part of, IEA
- LARP7 (La ribonucleoprotein 7, transcriptional regulator): part of, IEA
- HEXIM1 (HEXIM P-TEFb complex subunit 1): part of, IEA

Identifier: GO:0120259
Synonyms: snRNP 7SK
Parent terms: is a small nuclear ribonucleoprotein complex
